GO term: negative regulation of fermentation
Species: Rattus norvegicus
Database: Gene Ontology annotations
Description: Any process that stops, prevents or reduces the frequency, rate or extent of fermentation.
Identifier: GO:1901003
Synonyms: down regulation of fermentation; down-regulation of fermentation; downregulation of fermentation
Parent terms: is a negative regulation of metabolic process; is a regulation of fermentation
Regulates: negatively regulates fermentation
Child terms with annotated genes: negative regulation of glucose catabolic process to lactate via pyruvate (2)
Aspect: biological process
Evidence codes: ISO sequence orthology

Genes annotated directly (1):
- Cavin3 (caveolae associated protein 3): acts upstream of or within, ISO

Further genes annotated to more specific terms (2):
Tigar, Tp53
